Organism: Arabidopsis thaliana
Source: miEAA, miRBase Cluster precursor

microRNAs (2):
- ath-MIR771
- ath-MIR851

microRNA set: chr3 19659301 19659715
